Gene set: Papillary Meningioma
Species: Homo sapiens
Database: Harmonizome dataset DisGeNET Gene-Disease Associations
Link: https://www.disgenet.org/browser/0/1/0/C3163622
Set type: disease
Association: gene-disease associations curated from genetic association studies
Measurement: genetic association by data aggregation from genome-wide association and other genetic association studies

Genes (17):
AKT1, ALAD, BAP1, BRAF, CST3, CSTB, CTSL, GFAP, HES1, MIB1, MKI67, MLLT10, MMP9, NF2, PGR, PTEN, SMO
